# TF Fork head

Organism: Homo sapiens
Source: Enrichr library Pfam InterPro Domains
Set type: genes whose proteins contain a domain or belong to a family
Resource: ftp://ftp.ebi.ac.uk/pub/databases/interpro/

Genes (44):
FOXN3, FOXC1, FOXJ2, FOXO1, FOXF1, FOXP3, FOXA3, FOXN1, FOXE1, FOXS1, FOXG1, FOXD4L6, FOXB2, FOXD4L4, FOXP4, FOXM1, FOXL1, FOXK2, FOXL2, FOXC2, FOXO4, FOXI2, FOXI1, IPR001766, FOXN4,
FOXQ1, FOXP2, FOXH1, FOXA2, FOXD3, FOXB1, FOXE3, FOXF2, FOXD1, FOXJ1, FOXD4L5, FOXD2, FOXR1, FOXO3, FOXR2, FOXK1, FOXP1, FOXA1, FOXD4L1
